Organism: Homo sapiens
Source: Gene2Phenotype (EMBL-EBI)

Genes (113):
- ACD (ACD shelterin complex subunit and telomerase recruitment factor): ACD-related dyskeratosis congenita (moderate, monoallelic autosomal, loss of function) PMID:25233904
- AIP (AHR interacting HSP90 co-chaperone): AIP-related pituitary adenoma predisposition (definitive, monoallelic autosomal, loss of function) PMID:16728643
- ALK (ALK receptor tyrosine kinase): ALK-related neuroblastoma, susceptibility to (definitive, monoallelic autosomal, gain of function) PMID:18724359
- APC (APC regulator of Wnt signaling pathway): APC-related adenomatous polyposis coli (definitive, monoallelic autosomal, loss of function) PMID:15771908
- ARHGAP36 (Rho GTPase activating protein 36): ARHGAP36-related Bazex-Dupre-Christol basal cell carcinoma susceptibility syndrome (moderate, monoallelic X heterozygous, undetermined) PMID:35986704
- ATM (ATM serine/threonine kinase): ATM-related ataxia-telangiectasia (definitive, biallelic autosomal, loss of function) PMID:9443866; ATM-related cancer (definitive, monoallelic autosomal, loss of function) PMID:33471991
- ATRIP (ATR interacting protein): ATRIP-related breast cancer, susceptibility to (moderate, monoallelic autosomal, undetermined) PMID:36977412
- BAP1 (BRCA1 associated deubiquitinase 1): BAP1-related tumor predisposition syndrome (definitive, monoallelic autosomal, loss of function) PMID:23684012
- BARD1 (BRCA1 associated RING domain 1): BARD1-related breast cancer, susceptibility to (definitive, monoallelic autosomal, loss of function) PMID:33471991
- BMPR1A (bone morphogenetic protein receptor type 1A): BMPR1A-related juvenile polypopsis syndrome, infantile form (definitive, monoallelic autosomal, loss of function) PMID:10398437
- BRCA1 (BRCA1 DNA repair associated): BRCA1-related cancer (definitive, monoallelic autosomal, loss of function) PMID:7894491
- BRCA2 (BRCA2 DNA repair associated): BRCA2-related cancer (definitive, monoallelic autosomal, loss of function) PMID:15750593
- BRIP1 (BRCA1 interacting DNA helicase 1): BRIP1-related Fanconi anemia (definitive, biallelic autosomal, loss of function) PMID:16116424
- CDC73 (cell division cycle 73): CDC73-related hyperparathyroidism-jaw tumour syndrome (definitive, monoallelic autosomal, loss of function) PMID:12434154
- CDH1 (cadherin 1): CDH1-related gastric cancer, familial diffuse, with or without cleft lip and/or palate (definitive, monoallelic autosomal, loss of function) PMID:12042667
- CDK4 (cyclin dependent kinase 4): CDK4-related melanoma, cutaneous malignant (definitive, monoallelic autosomal, gain of function) PMID:7652577
- CDKN1B (cyclin dependent kinase inhibitor 1B): CDKN1B-related multiple endocrine neoplasia (strong, monoallelic autosomal, loss of function) PMID:17030811
- CDKN2A (cyclin dependent kinase inhibitor 2A): CDKN2A-related melanoma, cutaneous malignant (definitive, monoallelic autosomal, loss of function) PMID:20132244
- CEBPA (CCAAT enhancer binding protein alpha): CEBPA-related leukemia, acute myeloid (definitive, monoallelic autosomal, loss of function) PMID:15575056
- CHEK2 (checkpoint kinase 2): CHEK2-related cancer (definitive, monoallelic autosomal, loss of function) PMID:10617473; CHEK2-related cancer predisposition (definitive, biallelic autosomal, loss of function)
- CTC1 (CST telomere replication complex component 1): CTC1-related dyskeratosis congenita (definitive, biallelic autosomal, loss of function) PMID:22532422
- CTR9 (CTR9 component of Paf1/RNA polymerase II complex): CTR9-related Wilms tumour (moderate, monoallelic autosomal, loss of function) PMID:25099282
- CYLD (CYLD lysine 63 deubiquitinase): CYLD-related cylindromatosis, familial (definitive, monoallelic autosomal, loss of function) PMID:16922728
- DDB2 (damage specific DNA binding protein 2): DDB2-related xeroderma pigmentosum, group E, ddb-negative subtype (definitive, biallelic autosomal, loss of function) PMID:8798680
- DDX41 (DEAD-box helicase 41): DDX41-related myeloproliferative/lymphoproliferative neoplasms, familial (multiple types), susceptibility to (definitive, monoallelic autosomal, loss of function) PMID:25920683
- DICER1 (dicer 1, ribonuclease III): DICER1-related tumor predisposition (definitive, monoallelic autosomal, loss of function) PMID:26566882
- DKC1 (dyskerin pseudouridine synthase 1): DKC1-related dyskeratosis congenita (definitive, monoallelic X hemizygous, loss of function) PMID:9590285
- DOCK8 (dedicator of cytokinesis 8): DOCK8-related hyper-IgE recurrent infection syndrome (limited, biallelic autosomal, loss of function) PMID:19776401
- EGFR (epidermal growth factor receptor): EGFR-related nonsmall cell lung cancer, susceptibility to (definitive, monoallelic autosomal, gain of function) PMID:16258541
- ELANE (elastase, neutrophil expressed): ELANE-related neutropenia (strong, monoallelic autosomal, loss of function) PMID:15642668
- EPCAM (epithelial cell adhesion molecule): EPCAM-related colorectal cancer, hereditary nonpolyposis (definitive, monoallelic autosomal, loss of function) PMID:19098912
- ERCC2 (ERCC excision repair 2, TFIIH core complex helicase subunit): ERCC2-related xeroderma pigmentosum, group D (definitive, biallelic autosomal, loss of function) PMID:11709541
- ERCC3 (ERCC excision repair 3, TFIIH core complex helicase subunit): ERCC3-related xeroderma pigmentosum, group B (definitive, biallelic autosomal, loss of function) PMID:16947863
- ERCC4 (ERCC excision repair 4, endonuclease catalytic subunit): ERCC4-related Fanconi anemia (strong, biallelic autosomal, loss of function) PMID:23623386
- ERCC5 (ERCC excision repair 5, endonuclease): ERCC5-related xeroderma pigmentosum, group G (definitive, biallelic autosomal, loss of function) PMID:9096355
- EXT1 (exostosin glycosyltransferase 1): EXT1-related multiple exostoses (definitive, monoallelic autosomal, loss of function) PMID:8981950
- EXT2 (exostosin glycosyltransferase 2): EXT2-related multiple exostoses (definitive, monoallelic autosomal, loss of function) PMID:9326317
- FANCI (FA complementation group I): FANCI-related Fanconi anemia (definitive, biallelic autosomal, loss of function) PMID:17452773
- FH (fumarate hydratase): FH-related leiomyomatosis and renal cell cancer (definitive, monoallelic autosomal, loss of function) PMID:15663510
- FLCN (folliculin): FLCN-related Birt-Hogg-Dube syndrome (definitive, monoallelic autosomal, loss of function) PMID:18234728
- GATA2 (GATA binding protein 2): GATA2-related Emberger syndrome (definitive, monoallelic autosomal, loss of function) PMID:21892158
- GREM1 (gremlin 1, DAN family BMP antagonist): GREM1-related hereditary mixed polyposis (definitive, monoallelic autosomal, undetermined) PMID:22561515
- ITK (IL2 inducible T cell kinase): ITK-related lymphoproliferative syndrome (definitive, biallelic autosomal, loss of function) PMID:19425169
- KDM1A (lysine demethylase 1A): KDM1A-related GIP-dependent primary bilateral macronodular adrenal hyperplasia with Cushing's syndrome (moderate, monoallelic autosomal, loss of function) PMID:34655521
- KIT (KIT proto-oncogene, receptor tyrosine kinase): KIT-related familial gastro-intestinal stromal tumours (definitive, monoallelic autosomal, undetermined) PMID:11073817
- LZTR1 (leucine zipper like post translational regulator 1): LZTR1-related schwannomatosis (definitive, monoallelic autosomal, loss of function) PMID:25480913; LZTR1-related breast cancer, susceptibility to (moderate, monoallelic autosomal, undetermined) PMID:37592023
- MAP3K1 (mitogen-activated protein kinase kinase kinase 1): MAP3K1-related breast cancer, susceptibility to (moderate, monoallelic autosomal, undetermined) PMID:37592023
- MAX (MYC associated transcriptional regulator X): MAX-related pheochromocytoma, susceptibility to (definitive, monoallelic autosomal, loss of function) PMID:24523625
- MBD4 (methyl-CpG binding domain 4, DNA glycosylase): MBD4-related multi-tumour predisposition syndrome (moderate, biallelic autosomal, loss of function) PMID:35460607
- MEN1 (menin 1): MEN1-related multiple endocrine neoplasia (definitive, monoallelic autosomal, loss of function) PMID:12050235
- MET (MET proto-oncogene, receptor tyrosine kinase): MET-related renal cell carcinoma, papillary (definitive, monoallelic autosomal, gain of function) PMID:9563489
- MITF (melanocyte inducing transcription factor): MITF-related melanoma, cutaneous malignant (limited, monoallelic autosomal, gain of function) PMID:22012259
- MLH1 (mutL homolog 1): MLH1-related constitutional mismatch repair deficiency syndrome (CMMRD) (definitive, biallelic autosomal, loss of function) PMID:17440981; MLH1-related Lynch syndrome (definitive, monoallelic autosomal, loss of function) PMID:12919137
- MSH2 (mutS homolog 2): MSH2-related constitutional mismatch repair deficiency syndrome (CMMRD) (definitive, biallelic autosomal, loss of function) PMID:26318770; MSH2-related Lynch syndrome (definitive, monoallelic autosomal, loss of function) PMID:10528862
- MSH6 (mutS homolog 6): MSH6-related constitutional mismatch repair deficiency syndrome (definitive, biallelic autosomal, loss of function) PMID:26318770; MSH6-related Lynch syndrome (definitive, monoallelic autosomal, loss of function) PMID:9354786
- MTAP (methylthioadenosine phosphorylase): MTAP-related diaphyseal medullary stenosis with malignant fibrous histiocytoma (strong, monoallelic autosomal, loss of function)
- MUTYH (mutY DNA glycosylase): MUTYH-related adenomas, multiple colorectal (definitive, biallelic autosomal, loss of function) PMID:12606733
- NF1 (neurofibromin 1): NF1-related neurofibromatosis (definitive, monoallelic autosomal, loss of function) PMID:12707950
- NF2 (NF2, moesin-ezrin-radixin like (MERLIN) tumor suppressor): NF2-related schwannomatosis (definitive, monoallelic autosomal, loss of function) PMID:20930055
- NHP2 (NHP2 ribonucleoprotein): NHP2-related dyskeratosis congenita (moderate, biallelic autosomal, loss of function) PMID:18523010
- NOP10 (NOP10 ribonucleoprotein): NOP10-related dyskeratosis congenita (moderate, biallelic autosomal, loss of function) PMID:17507419
- NPAT (nuclear protein, coactivator of histone transcription): NPAT-related cancer (moderate, monoallelic autosomal, loss of function) PMID:38778081
- NTHL1 (nth like DNA glycosylase 1): NTHL1-related adenomatous polyposis, colorectal cancer, breast cancer and other tumours (definitive, biallelic autosomal, loss of function) PMID:25938944
- PALB2 (partner and localizer of BRCA2): PALB2-related Fanconi anemia (definitive, biallelic autosomal, loss of function) PMID:17200671; PALB2-related cancer (definitive, monoallelic autosomal, loss of function) PMID:25337756
- PARN (poly(A)-specific ribonuclease): PARN-related dyskeratosis congenita (definitive, biallelic autosomal, loss of function) PMID:26810774
- PDGFRA (platelet derived growth factor receptor alpha): PDGFRA-related gastrointestinal stromal tumor/GIST-plus syndrome, somatic or familial (definitive, monoallelic autosomal, gain of function) PMID:17087943
- PDGFRB (platelet derived growth factor receptor beta): PDGFRB-related myofibromatosis, infantile (definitive, monoallelic autosomal, undetermined) PMID:23731537
- PHOX2B (paired like homeobox 2B): PHOX2B-related neuroblastoma with Hirschsprung disease (definitive, monoallelic autosomal, loss of function) PMID:12438263
- PMS2 (PMS1 homolog 2, mismatch repair system component): PMS2-related constitutional mismatch repair deficiency syndrome (CMMRD) (definitive, biallelic autosomal, loss of function) PMID:26318770; PMS2-related Lynch syndrome (definitive, monoallelic autosomal, loss of function) PMID:15887124
- POLD1 (DNA polymerase delta 1, catalytic subunit): POLD1-related polymerase proofreading-associated polyposis (strong, monoallelic autosomal, undetermined) PMID:25860647
- POLE (DNA polymerase epsilon, catalytic subunit): POLE-related polymerase proofreading-associated polyposis (strong, monoallelic autosomal, undetermined) PMID:25860647
- POLH (DNA polymerase eta): POLH-related xeroderma pigmentosum, variant type (definitive, biallelic autosomal, loss of function) PMID:10385124
- POLR2A (RNA polymerase II subunit A): POLR2A-related predisposition to ependymoma (limited, monoallelic autosomal, undetermined) PMID:35689525
- PRKAR1A (protein kinase cAMP-dependent type I regulatory subunit alpha): PRKAR1A-related Carney complex (definitive, monoallelic autosomal, loss of function) PMID:15371594
- PTCH1 (patched 1): PTCH1-related Gorlin syndrome (basal cell nevus syndrome) (definitive, monoallelic autosomal, loss of function) PMID:22572734
- PTEN (phosphatase and tensin homolog): PTEN-related hamartoma tumour syndrome (Cowden syndrome) (definitive, monoallelic autosomal, loss of function) PMID:9832032
- PTPN13 (protein tyrosine phosphatase non-receptor type 13): PTPN13 related predisposition to bone marrow failure (moderate, biallelic autosomal, loss of function) PMID:35643866
- RAD51C (RAD51 paralog C): RAD51C-related cancer (definitive, monoallelic autosomal, loss of function) PMID:33471991
- RAD51D (RAD51 paralog D): RAD51D related cancer (definitive, monoallelic autosomal, loss of function) PMID:33471991
- RB1 (RB transcriptional corepressor 1): RB1-related retinoblastoma (definitive, monoallelic autosomal, loss of function) PMID:2594029
- REST (RE1 silencing transcription factor): REST-related Wilms tumour (moderate, monoallelic autosomal, loss of function) PMID:26551668
- RET (ret proto-oncogene): RET-related multiple endocrine neoplasia IIB (definitive, monoallelic autosomal, gain of function) PMID:11788682; RET-related medullary thyroid carcinoma (definitive, monoallelic autosomal, undetermined) PMID:10323403; RET-related multiple endocrine neoplasia IIA (definitive, monoallelic autosomal, gain of function) PMID:15292360
- RHBDF2 (rhomboid 5 homolog 2): RHBDF2-related tylosis with esophageal cancer (definitive, monoallelic autosomal, gain of function) PMID:22638770
- RTEL1 (regulator of telomere elongation helicase 1): RTEL1-related dyskeratosis congenita (moderate, monoallelic autosomal, loss of function) PMID:23329068; RTEL1-related dyskeratosis congenita (definitive, biallelic autosomal, loss of function) PMID:23329068
- RUNX1 (RUNX family transcription factor 1): RUNX1-related platelet disorder, familial, with associated myeloid malignancy (definitive, monoallelic autosomal, loss of function) PMID:18478040
- SDHA (succinate dehydrogenase complex flavoprotein subunit A): SDHA-related paragangliomas (definitive, monoallelic autosomal, loss of function) PMID:26273102
- SDHAF2 (succinate dehydrogenase complex assembly factor 2): SDHAF2-related paragangliomas (definitive, monoallelic autosomal, undetermined) PMID:6286462
- SDHB (succinate dehydrogenase complex iron sulfur subunit B): SDHB-related gastrointestinal stromal tumor (definitive, monoallelic autosomal, loss of function) PMID:11505412; SDHB-related paraganglioma and gastric stromal sarcoma (definitive, monoallelic autosomal, loss of function) PMID:15383933
- SDHC (succinate dehydrogenase complex subunit C): SDHC-related paragangliomas  (definitive, monoallelic autosomal, loss of function) PMID:15342702
- SDHD (succinate dehydrogenase complex subunit D): SDHD-related paragangliomas with or without deafness (definitive, monoallelic autosomal, loss of function) PMID:11391796
- SEC23B (SEC23 homolog B, COPII component): SEC23B-related Cowden syndrome (limited, monoallelic autosomal, gain of function) PMID:26522472
- SH2D1A (SH2 domain containing 1A): SH2D1A-related lymphoproliferative syndrome (strong, monoallelic X hemizygous, loss of function) PMID:20926771
- SMAD4 (SMAD family member 4): SMAD4-related juvenile polyposis/hereditary hemorrhagic telangiectasia syndrome (definitive, monoallelic autosomal, loss of function) PMID:26572829
- SMARCA4 (SWI/SNF related BAF chromatin remodeling complex subunit ATPase 4): SMARCA4-related rhabdoid tumor predisposition syndrome (definitive, monoallelic autosomal, loss of function) PMID:20137775
- SMARCB1 (SWI/SNF related BAF chromatin remodeling complex subunit B1): SMARCB1-related schwannomatosis (definitive, monoallelic autosomal, loss of function) PMID:10739763
- SMARCE1 (SWI/SNF related BAF chromatin remodeling complex subunit E1): SMARCE1-related meningioma, familial (definitive, monoallelic autosomal, loss of function) PMID:25143307
- SQSTM1 (sequestosome 1): SQSTM1-related Paget disease of bone (limited, monoallelic autosomal, loss of function) PMID:11992264
- STK11 (serine/threonine kinase 11): STK11-related Peutz-Jeghers syndrome (definitive, monoallelic autosomal, loss of function) PMID:15617552
- SUFU (SUFU negative regulator of hedgehog signaling): SUFU-related medulloblastoma, associated with gorlin syndrome (definitive, monoallelic autosomal, loss of function) PMID:19533801
- TERC (telomerase RNA component): TERC-related dyskeratosis congenita (definitive, monoallelic autosomal, loss of function) PMID:12090986
- TERT (telomerase reverse transcriptase): TERT-related dyskeratosis congenita (strong, monoallelic autosomal, loss of function) PMID:16247010
- TGFBR1 (transforming growth factor beta receptor 1): TGFBR1-related multiple self-healing squamous epithelioma (definitive, monoallelic autosomal, loss of function) PMID:21358634
- TINF2 (TERF1 interacting nuclear factor 2): TINF2-related dyskeratosis congenita (definitive, monoallelic autosomal, loss of function) PMID:18252230
- TMEM127 (transmembrane protein 127): TMEM127-related pheochromocytoma, susceptibility to (definitive, monoallelic autosomal, loss of function) PMID:21613359
- TP53 (tumor protein p53): TP53-related Li-Fraumeni syndrome (definitive, monoallelic autosomal, loss of function) PMID:8134127
- TRIM28 (tripartite motif containing 28): TRIM28-related Wilms tumour (definitive, monoallelic autosomal, loss of function) PMID:33565090
- TSC1 (TSC complex subunit 1): TSC1-related tuberous sclerosis (definitive, monoallelic autosomal, loss of function) PMID:18830229
- TSC2 (TSC complex subunit 2): TSC2-related tuberous sclerosis (definitive, monoallelic autosomal, loss of function) PMID:7581393
- VHL (von Hippel-Lindau tumor suppressor): VHL-related von Hippel-Lindau syndrome (definitive, monoallelic autosomal, loss of function) PMID:10533030
- WRAP53 (WD repeat containing antisense to TP53): WRAP53-related dyskeratosis congenita (strong, biallelic autosomal, loss of function) PMID:21205863
- WT1 (WT1 transcription factor): WT1-related Wilms tumour (definitive, monoallelic autosomal, loss of function) PMID:20301471
- XPA (XPA, DNA damage recognition and repair factor): XPA-related xeroderma pigmentosum (definitive, biallelic autosomal, loss of function) PMID:2234061
- XPC (XPC complex subunit, DNA damage recognition and repair factor): XPC-related xeroderma pigmentosum (definitive, biallelic autosomal, loss of function) PMID:8298653

Panel: G2P Cancer panel
